Organism: Xenopus tropicalis
Source: Gene Ontology annotations
Aspect: biological process
Evidence codes: IBA biological aspect of ancestor; IEA electronic annotation

Genes annotated directly (5):
- brinp1 (bone morphogenetic protein/retinoic acid inducible neural-specific 1): acts upstream of or within, IEA | involved in, IBA
- brinp2 (BMP/retinoic acid inducible neural specific 2): acts upstream of or within, IEA | involved in, IBA
- brinp3 (bone morphogenetic protein/retinoic acid inducible neural-specific 3): acts upstream of or within, IEA | involved in, IBA
- cdkn1b (cyclin-dependent kinase inhibitor 1B (p27, Kip1)): involved in, IBA
- cdknx (cyclin-dependent kinase inhibitor xic1): involved in, IBA

Further genes annotated to more specific terms (64):
- cdc7
- plk3 (polo-like kinase 3)
- rad9a (RAD9 checkpoint clamp component A)
- cdc6
- rb1 (retinoblastoma 1)
- donson (downstream neighbor of SON)
- nabp2 (nucleic acid binding protein 2)
- gpr132 (G protein-coupled receptor 132)
- babam2 (BRISC and BRCA1 A complex member 2)
- aurkb (aurora kinase B)
- rbl1 (retinoblastoma-like 1)
- rad9b (RAD9 checkpoint clamp component B)
- rad17 (RAD17 checkpoint clamp loader component)
- klhl22 (kelch like family member 22)
- fancd2 (FA complementation group D2)
- mre11 (MRE11 homolog, double strand break repair nuclease)
- chek2 (checkpoint kinase 2)
- nbn (nibrin)
- zfp36l2 (ZFP36 ring finger protein-like 2)
- mus81 (MUS81 structure-specific endonuclease subunit)
- abraxas1 (abraxas 1, BRCA1 A complex subunit)
- topbp1 (DNA topoisomerase II binding protein 1)
- zw10 (zw10 kinetochore protein)
- fbxo31 (F-box protein 31)
- dtl (denticleless E3 ubiquitin protein ligase homolog)
- brcc3 (BRCA1/BRCA2-containing complex subunit 3)
- babam1 (BRISC and BRCA1 A complex member 1)
- wac (WW domain containing adaptor with coiled-coil)
- brca1 (breast cancer 1)
- myo16 (myosin XVI)
- znf830 (zinc finger protein 830)
- haspin (histone H3 associated protein kinase)
- kntc1 (kinetochore associated 1)
- spdl1 (spindle apparatus coiled-coil protein 1)
- kank2 (KN motif and ankyrin repeat domains 2)
- bub1 (BUB1 mitotic checkpoint serine/threonine kinase)
- tex14 (testis expressed 14, intercellular bridge forming factor)
- mad2l1 (mitotic arrest deficient 2 like 1)
- cdk2ap2 (cyclin-dependent kinase 2 associated protein 2)
- orc1 (origin recognition complex subunit 1)
- chfr (checkpoint with forkhead and ring finger domains, E3 ubiquitin protein ligase)
- wee1 (WEE1 G2 checkpoint kinase)
- uimc1 (ubiquitin interaction motif containing 1)
- pkmyt1 (protein kinase, membrane associated tyrosine/threonine 1)
- cdk1 (cyclin-dependent kinase 1)
- mad1l1 (mitotic arrest deficient 1 like 1)
- nme6 (NME/NM23 nucleoside diphosphate kinase 6)
- fbxo5 (F-box protein 5)
- ttk (TTK protein kinase)
- miip (migration and invasion inhibitory protein)
- bub3 (BUB3 mitotic checkpoint protein)
- plk1 (polo like kinase 1)
- znf207 (zinc finger protein 207)
- ticrr (TOPBP1-interacting checkpoint and replication regulator)
- aven (apoptosis, caspase activation inhibitor)
- stk35l (serine/threonine kinase 35 like)
- clspn (claspin)
- bub1b (BUB1B, mitotic checkpoint serine/threonine kinase)
- zwilch (zwilch kinetochore protein)
- zfyve19 (zinc finger FYVE domain containing 19)
- rbl2 (retinoblastoma-like 2)
- eme2 (essential meiotic structure-specific endonuclease subunit 2)
- eme1 (essential meiotic structure-specific endonuclease 1)
- hus1 (HUS1 checkpoint clamp component)

GO term: negative regulation of mitotic cell cycle
Any process that stops, prevents or reduces the rate or extent of progression through the mitotic cell cycle.
Identifier: GO:0045930
Synonyms: down regulation of progression through mitotic cell cycle; down-regulation of progression through mitotic cell cycle; downregulation of progression through mitotic cell cycle; negative regulation of mitotic cell cycle progression; negative regulation of progression through mitotic cell cycle
Parent terms: is a regulation of mitotic cell cycle; is a negative regulation of cell cycle
Regulates: negatively regulates mitotic cell cycle
Child terms with annotated genes: mitotic cell cycle checkpoint signaling (48); negative regulation of mitotic nuclear division (15); negative regulation of mitotic cell cycle phase transition (55)
